RPUSD4
Homo sapiens, miEAA, NPInter mature

microRNAs (24):
- hsa-miR-1224-3p
- hsa-miR-1260a
- hsa-miR-1260b
- hsa-miR-1261
- hsa-miR-1266-5p
- hsa-miR-1287-5p
- hsa-miR-1291
- hsa-miR-149-3p
- hsa-miR-1910-5p
- hsa-miR-1913
- hsa-miR-30a-3p
- hsa-miR-30b-3p
- hsa-miR-30c-1-3p
- hsa-miR-30d-3p
- hsa-miR-30e-3p
- hsa-miR-3133
- hsa-miR-324-3p
- hsa-miR-335-3p
- hsa-miR-374b-3p
- hsa-miR-4256
- hsa-miR-4320
- hsa-miR-518c-3p
- hsa-miR-587
- hsa-miR-622
